# Hypertension

Organism: Homo sapiens
Source: Harmonizome dataset HuGE Navigator Gene-Phenotype Associations
Set type: phenotype
Association: gene-phenotype associations by automated GWAS curation
Measurement: genetic association by text-mining

Genes (1083):
PLEKHA7, FGF21, SERPINB7, TRH, CYP4F2, SDF2, ASIC3, MON1B, LDLRAD4, NAA25, ZFAT, NR2F1, VNN1, KCNE1, GPX3, GSTM1, FLJ16124, HCG26P1, HNF4A, KCNJ11, BRAP, ADD1, WWOX, PRRC2A, TGFB1,
HP, GRK2, IL9, JAK2, ELN, CRHBP, NR1H3, PIK3CG, MFN1, BDKRB2, RFC1, CFTR, ZFHX3, GSS, ADRA2A, M6PR, PRDM16, WRN, CLXN, TDRD9, APOB, IVD, RLN3, PAX5, GCKR,
IRAK1, WDR37, ZDHHC1, HMOX1, MPO, MYO7B, F10, PTGES, SLC9A1, ADH1C, ATP1B1, NOTCH3, RXFP4, OGG1, AARD, CCN3, MIF, CNTLN, TCF7L2, HOXC13, PDYN, FGFR2, KCNMA1, NLRP6, CAT,
UCP2, CAPN10, COL23A1, PDX1, NCOR2, GUCY1B1, EDNRB, GCK, MTAP, BDNF, GSTP1, CELSR1, UGGT2, SREBF2, SLC2A4, COMT, SERPINC1, ITPK1, NFE2L3, SLC24A3, CLU, CNR2, CES1, MC4R, MARCHF10,
SCNN1G, FAIM2, CX3CR1, RETN, ROCK2, KLK1, FGFR3, PRELP, MTRR, NPHS1, ESR1, HLA-DRB1, GNPDA2, DNM3, HMOX2, ALPL, CTNS, PXDN, SFMBT1, TANC2, CACNA1H, IL13, PTN, ADRA2C, LTC4S,
STEAP4, MYO6, SLCO3A1, FUT4, NPHS2, BMAL1, CD164L2, NTRK3, ADORA2A, LRRC7, FKBP1B, GSTM2, KRT18P42, DDAH2, TMEM18, CCDC181, AKAP12, FGA, NPR3, TCF7, SAMD12, MIR4301, PTGER1, PDGFD, AGT,
CRNKL1, SEMA6A, FBXL13, CACNA1C, PDC, GCLM, CYP3A5, SLC22A1, BTN2A1, PECAM1, SPP1, CLEC16A, ADORA1, TP53, PDK4, PCSK1, GPX4, KDM5B, SOX13, ICAM1, MSRA, NADSYN1, CAMTA1, ECE1, KDM1A,
KLC1, CYP17A1, TBX5, USF1, SORL1, APOA5, PON3, UCP1, FES, SLC9A2, FOLH1, BRCA2, PTPRN2, XCL1, SLC22A5, MYO16, ADD2, PACS2, HPCAL1, CARD14, LDHA, CPN1, SCNN1A, SLCO4C1, HSPA1A,
MCCC2, SLC4A1, ZFP30, MTNR1B, CREG1, TNFRSF4, FUT7, GDF15, FAAH, MMP2, ALOX12, VAMP8, PIK3R1, XYLT2, HJV, SCGB1A1, SORCS1, IL5RA, ADCY6, GPR39, OS9, MYB, IGF1, CYP1A1, MTCH2,
P2RX7, ADRA1B, TFAP2B, ZNF79, TSHR, KDR, ZNF652, KCTD7, SLC13A3, RCSD1, MME, FABP2, FGFBP1, CFHR3, PRKG1, BLZF1, GUCY1A1, SORCS2, LTA, DCAF6, NUF2, MMP9, SERPINA3, ITPR2, SLC35F3,
SLC2A2, BSN, FAM13A, ADRB2, CPEB4, RGS20, HTR2A, TAP1, PRSS8, XYLT1, XDH, ITGA2B, SELE, BIN1, DRD1, INSIG2, HSD17B7, SCNN1D, SLIT2, SLCO1B1, GSN, AR, SLC12A3, NR3C2, OSGEP,
ZC3H11A, GRK3, ALAD, LIPG, XRCC4, CORIN, PTPN22, LRP6, MPZL1, GP1BA, PTK2B, COL1A2, ARL6IP5, LARGE2, IL6, SIRPA, TBC1D22A, CA4, TIMP2, FADS2, PPARA, RGS19, FBXO38, TYMS, COBLL1,
UGT1A9, ZSWIM2, TERC, SLC7A8, PRKCH, INS, IL10RB, FLT1, TIPRL, ATR, LNPEP, HGF, APOC1, PSMB9, COL4A1, PLA2G4C, HNF1A, ABLIM1, NELL1, SLC6A19, CCR3, CEBPD, SELL, MTHFR, LPL,
GPA33, PSEN1, TLR6, CYP3A4, APOE, NCEH1, IL5, ABCC9, VHL, TXNIP, CD14, CYP11B1, ETNK2, PPP1R12B, KNG1, CRPP1, SLC9A3, CHIC2, PTGER3, FAM135A, MEF2A, PADI4, INPPL1, KLHL12, LRRC52,
LAX1, AGER, ATP10A, AGTRAP, HDAC9, ACSM1, EIF2AK1, CAV1, GNAI2, SPTBN5, PLA2G3, ATP2B4, GSTCD, ULK3, PMS1, GSTM4, COLEC11, SOX6, GATA2, CA1, PPFIA4, SORBS1, EGLN3, IL3, PTGS1,
KCNB1, CASQ2, TRDMT1, F13A1, MBL2, ADIPOR1, ATM, SH2B3, MOK, NR2F2, IL10RA, FGB, ERGIC1, KRT18P16, STYXL2, PIGQ, PROCR, POLR1D, CDKN2A, MT-TM, SLC6A4, LCN2, MACF1, FAM78B, POFUT2,
NLRP3, SLC4A2, PCK1, ERAP2, BRCA1, IDE, SELP, HSPA8, GRK4, IL6ST, ADRA2B, ACYP2, UTS2R, MFN2, GSTA1, CAPN5, CLCN6, KYNU, CSK, CYP2C9, IL1R1, WNT3, GPX1, TNF, OSBPL9,
MAPKAP1, CYP27B1, MACROD2, ACSS1, GRIN3A, ATP1A1, TMPRSS6, TDRD5, GOSR2, EMC8, TNFSF4, DNASE1, IL1RN, SCNN1B, C5, PTPN1, LRP8, ATP6AP2, SMTN, NPPA, NVL, AP3D1, LDLR, MYOC, VWF,
MRPS22, REN, LYPLAL1, ACADSB, CAPN13, HLA-DQA1, DNM1L, F7, COL13A1, PPP3R1, CHUK, MYLK, LOC100128751, SCN7A, TNFAIP1, ROS1, ACAT1, CFH, POGK, SIX5, ETV5, GALNT2, ITGB1BP2, CIITA, CRP,
LOC100131938, IGF1R, NPPB, ALDH1L1, LGALS2, PNLDC1, CDYL2, TH, ILF3, SS18L1, SEMA3F, CYB561, ARMS2, OSGIN1, ADAMTS8, ADRA1D, GNAS, BSND, NDUFAB1, KL, TREML2, PRC1, MYH9, LEP, CETP,
GCLC, PSMA6, CYP24A1, PTGER2, ITGA2, LPRS, GYS1, STARD3NL, FABP3, TXNRD1, FGF1, FRS2, CMA1, TRHR, PITRM1, RGS12, LLGL2, ADH1B, CACNA1D, RABIF, CD300LG, APCDD1, NCAM1, ATL1, SLC6A18,
TNFAIP3, SGK1, DIDO1, CYP11B2, MIR99AHG, CSF2, AZIN2, NUMA1, SIGLEC12, SH2B1, TXNRD2, TXN, APOA4, FMO3, CST2, HSPA1B, UBE2R2, ZFAND6, IL4R, CFHR1, GPR160, FSHR, ADRB3, ITM2C, TSC1,
SV2C, ZNF300, INSR, SEPTIN9, UMOD, HMGCS2, GSTM5, PSMA4, AS3MT, FPR1, ADIPOQ, CD36, CTLA4, CLCNKB, DAB2IP, TADA1, EMILIN1, SLC2A5, GHR, HSD3B2, DRAM1, SHMT1, CCDC141, IL18, GPR161,
FBLN2, LPA, PTGIS, NPC1, SOD3, CCDC86, USP37, NUP210, PLCD3, PROX1, C3, CASR, TRIB3, ACE, NTAN1, SLC6A9, CABCOCO1, ULK4, TPH1, OPA1, TP73, EIF4H, HMGCR, GCH1, CTBP1,
CIDEA, ERVK-9, RGS2, RENBP, TOX2, LRPAP1, MAP4, MAT1A, DBP, GRB14, HLA-DQB1, PTGDS, THRA, ABCG2, OTC, RAB6C, CCDC190, IRS2, KISS1, ERAP1, G6PC2, NOS1, CHGB, TGFB3, IL12B,
MYLIP, PTGIR, MOV10, DHFR, BGLAP, HSD3B1, KLF5, VCAM1, NPR1, ADRB1, PIBF1, F5, MAEL, ANG, CRHR1, CD40, STRN, SLC3A1, GSTT1, OLIG3, STK32B, ALDH2, P2RX4, IPO7, TNFRSF1B,
ITGB3, CYP2D6, CNNM2, PPARGC1A, CHPT1, CYP2J2, RAC1, TLR4, SCG3, NOS3, CPT2, WNK2, SLC7A1, GNA14, AXDND1, KLB, ZC3H3, CTF1, SERPINE1, JPH3, PICALM, PTGS2, RXFP3, POU2F1, GUCA2B,
LZTR1, LPIN1, MT-TK, CCN4, EDN3, ACTN4, SLC4A5, ABCB1, HBS1L, WSCD2, ALOX5, CLOCK, CDH4, MTMR9, CCL11, LARS1, CXCL12, LMX1A, PRMT6, GSTO1, UCK2, LSP1, FOXF1, PIK3C2B, RGS5,
FMOD, F8, ATP2B1, CYBA, CBS, CHEK2, MMP7, PNMT, AGTR2, SLC8A2, QPCT, PRKCA, ZGPAT, HTRA1, PSRC1, MT-TI, TFR2, COX18, CNTNAP2, DRD2, CACNB2, EDN2, LRP5, ALDH9A1, MEGF11,
CNR1, CRCP, DPT, GOLT1A, PPARG, MAS1, ANKRD17, APOA1, ADAD1, WNK4, GCGR, CPN2, SAA1, HMGA1, IL4, ABCC1, P2RX6, TMCO1, ADRA1A, VDR, NEGR1, PLIN1, PCSK2, TMEM39A, ADCY10,
CYP19A1, ZNRF3, KCNN3, THNSL2, APOL1, TRPC6, SDK1, CYP1A2, TBX3, BMPR2, IRF5, HSD11B2, ALOX5AP, SOD2, FURIN, UBA1, PYY, LTBP2, SALL1, PIGG, DIP2C, ABO, MYBPH, MTTP, TBX15,
ACOT7, DOCK1, CSMD1, FTO, KCNH2, ARL4C, IRS1, CACNA1A, CDH15, GNB3, IL6R, ERBB3, NOS2, LIPC, RET, VIPR2, APLN, GLRX, TGFBR2, TFPI2, RNF213, CPLX2, ELP1, LY86, NEDD4L,
ZBTB43, RNPEPL1, PSMB4, FYN, FIS1, ATP2A2, EDNRA, SLC22A8, CPT1B, MMP12, BDKRB1, SPTA1, BLVRA, HAS2, PNPLA3, SLC22A11, CHI3L1, ARSG, TRPM8, CD247, GHRL, SLC22A2, RUVBL2, CPB2, EPHX2,
AUNIP, PML, RBP4, SLC22A3, NISCH, TRABD2B, NEDD4, ADAMTSL5, HSD11B1, CHGA, CYP2E1, APOC3, UTS2, FADS1, EDIL3, LAMA3, ACSM3, CACNA2D1, NT5C2, GSTO2, SLC18A2, KCTD15, TRAPPC9, PBX1, PSMB8,
KCNJ5, CDKN2B-AS1, MS4A2, FGFR1, RIOK2, FAS, ATP1A2, SIRT1, SBF1, NDST3, RASA1, GH1, ATP2B3, MMP1, CYP1B1, NOD2, CAST, SCARB1, CCT2, ADM, CYP4A11, NCOA1, PLA2G5, NDST1, PLAGL1,
KLHDC1, CARTPT, APLNR, CALCA, KCNJ1, SUN1, NPY, DNAJC6, FBN1, CUL9, LVRN, PARD3B, CDH13, EPHX1, MYL2, CDCA7, BICD1, AKAP10, PLD2, F2R, PDE4D, DRD3, PLAT, FCN3, SHBG,
TNFRSF11B, RXRG, KLK2, ADD3, EDN1, GSR, HBB, SLC4A4, GC, YEATS4, PKD1, ESR2, F12, RYR3, TAFA4, F2, PPARD, TBX19, KLKB1, M1AP, SLC19A2, CASZ1, METTL18, GJA4, MCC,
TAF4, GPR83, HECTD4, SLC22A6, IL23R, FGG, CYP21A2, COX5B, F11R, SLC12A1, TXN2, ADAMTS9, FIRRM, COL6A3, RSPO3, IGF2, PRKCQ, OPTC, RGS4, WWC1, GSTM3, IL1B, MMP3, GJA5, TOLLIP,
NR3C1, SLC20A1, LEPR, RABGAP1L, XPNPEP2, DCTN5, MT-TQ, ZNF618, CNP, TSPAN9, THBS1, CCL2, CYP11A1, PKD2, FIGN, AGTR1, MTR, TSC22D1, ANPEP, CLEC1B, DBH, GAS7, TCF25, CLCNKA, YIPF1,
ST8SIA4, TBCD, ROR2, ATP6V1B1, PON2, CDKN2B, OGDHL, PCSK9, PLA2G7, MT-TL1, LUC7L2, VOPP1, SLC2A9, SLC24A4, UCP3, NPY2R, IRAK1BP1, PON1, CALCRL, SFT2D2, OAS3, ARVCF, PALB2, DIO2, CR1,
GRK5, TMEM183A, CACNG1, KCNMB1, SPTBN4, CYP2C8, ADA, IL21R, HFE, SOD1, FGF5, LOX, SLC25A5P2, RASGRP3, CPT1A, AHR, THBD, WNK1, IL10, CYP2A6, SLC8A1, HSPA1L, CMYA5, ACE2, ILDR2,
PANX2, DDR2, TTR, USP20, TSBP1, NME7, AVPR1A, STK39, ITGA9, OXSR1, CXCL5, PYGB, P2RY2, MGST3, SLC22A12, IFIH1, IFNG, DLEU2, PLEKHA6, TBXA2R, SLC14A2, UAP1, ABCA1, EGF, PRCP,
IL1A, SLC12A5, ELOVL2, MEF2D, ZNF607, OLR1, CTH, SEC16B, THBS2, PTGER4, CCR5, CYP2C19, NPR2, TFF1, SLC6A2, ACAT2, CA2, VEGFA, ATXN2, TNNT3, RNLS, TRPC1, BCAT1, POLG, THUMPD2,
NAT2, UHRF1, MPC2, CHIT1, TIMP3, XPNPEP1, ENPP1, TLR2
